# Autosomal Dominant Macrothrombocytopenia

Organism: Homo sapiens
Source: Harmonizome dataset DisGeNET Gene-Disease Associations
Set type: disease
Association: gene-disease associations curated from genetic association studies
Measurement: genetic association by data aggregation from genome-wide association and other genetic association studies

Genes (9):
- ACTN1 (actinin alpha 1)
- GFI1B (growth factor independent 1B transcriptional repressor)
- GP1BA (glycoprotein Ib platelet subunit alpha)
- GP1BB (glycoprotein Ib platelet subunit beta)
- ITGA2B (integrin subunit alpha 2b)
- ITGB3 (integrin subunit beta 3)
- MYH9 (myosin heavy chain 9)
- TPM4 (tropomyosin 4)
- TUBB1 (tubulin beta 1 class VI)

Link: https://www.disgenet.org/browser/0/1/0/C4304021
